GO term: positive regulation of neurotrophin TRK receptor signaling pathway
Species: Mus musculus
Database: Gene Ontology annotations
Description: Any process that activates or increases the frequency, rate or extent of the neurotrophin TRK receptor signaling pathway.
Identifier: GO:0051388
Synonyms: positive regulation of nerve growth factor receptor signalling pathway; positive regulation of NGF receptor signaling pathway; positive regulation of NGF receptor signalling pathway; up regulation of nerve growth factor receptor signaling pathway; up-regulation of nerve growth factor receptor signaling pathway; upregulation of nerve growth factor receptor signaling pathway
Parent terms: is a positive regulation of signal transduction; is a regulation of neurotrophin TRK receptor signaling pathway
Regulates: positively regulates neurotrophin TRK receptor signaling pathway
Aspect: biological process
Evidence codes: IMP mutant phenotype; ISO sequence orthology

Genes annotated directly (8):
- Cyfip1 (cytoplasmic FMR1 interacting protein 1): involved in, IMP PMID:27605705
- Cyfip2 (cytoplasmic FMR1 interacting protein 2): involved in, IMP PMID:27605705
- Ngf (nerve growth factor): acts upstream of or within, ISO PMID:19029245
- Ppp2r5b (protein phosphatase 2, regulatory subunit B', beta): acts upstream of or within, ISO PMID:19029245
- Ppp2r5d (protein phosphatase 2, regulatory subunit B', delta): acts upstream of or within, ISO PMID:19029245
- Sh3glb1 (SH3-domain GRB2-like B1 (endophilin)): involved in, ISO
- Tmem108 (transmembrane protein 108): involved in, IMP PMID:21849472; IMP PMID:27605705
- Wasf1 (WASP family, member 1): involved in, IMP PMID:27605705
